Organism: Caenorhabditis elegans
Source: WormEnrichr library Anatomic Associations WormBase 2018
Set type: genes associated with an anatomical structure

Genes (31):
apr-1 ceh-20 cul-2 cye-1 daf-12 daf-3 dpy-19 dpy-7 egl-18 elt-3 ets-4 hbl-1 hlh-3 let-502 let-70 lin-39 lpr-1 mab-5 nhr-25 nhr-40 pax-3 plx-1 pry-1 psa-3 qua-1
ref-2 unc-40 unc-6 unc-73 unc-83 vab-15

Set: P8(WBbt:0006777)
